Pseudomonas [fluorescens] SBW25: curated Gene Ontology annotations
Source: UniProt-GOA
Evidence codes: EXP inferred from experiment; IDA direct assay; ISS sequence or structural similarity

glycerol metabolic process (biological process, GO:0006071)
- glpK (Glycerol kinase): involved in, ISS

aspartate kinase activity (molecular function, GO:0004072)
- PFLU_4747 (Aspartate kinase): enables, IDA PMID:4357740; enables, EXP PMID:4357741

glycerol kinase activity (molecular function, GO:0004370)
- glpK: enables, ISS

protein homodimerization activity (molecular function, GO:0042803)
- hemF (Oxygen-dependent coproporphyrinogen-III oxidase): enables, ISS
